GO term: p-coumaryl alcohol transport
Species: Arabidopsis thaliana
Database: Gene Ontology annotations
Description: The directed movement of a p-coumaryl alcohol into, out of or within a cell, or between cells, by means of some agent such as a transporter or pore.
Identifier: GO:1901140
Synonyms: 4-hydroxycinnamyl alcohol transport
Parent terms: is a organic hydroxy compound transport
Aspect: biological process
Evidence codes: IDA direct assay

Genes annotated directly (1):
- ABCG29 (pleiotropic drug resistance 1): acts upstream of or within, IDA PMID:22704988
